Organism: Gallus gallus
Source: Gene Ontology annotations
Aspect: biological process
Evidence codes: IEA electronic annotation; ISS sequence or structural similarity

Genes annotated directly (3):
- FLCN (folliculin): involved in, ISS; IEA
- FNIP1 (folliculin interacting protein 1): involved in, ISS
- LAMTOR3 (late endosomal/lysosomal adaptor, MAPK and MTOR activator 3): involved in, IEA; ISS

Genes annotated directly: involved in, IEA (17):
F3, WDR24, LAMTOR2, HTR6, TBK1, RRAGD, RELN, SMCR8, F10, HDAC3, LAMTOR1, RRAGC, RRAGA, MLST8, F7, RPTOR, LIN28A

Further genes annotated to more specific terms (34):
ATP6V0D1, IFT27, ATP6V1A, LARS, GPR137C, KLHL22, BMT2, USP6, FNIP2, PIM1, ATP6V0C, WAC, CTNS, GPR137B, STAMBPL1, RPS6KB1, EP300, USP4, SRC, CUL3, RBX1, GATSL3, OTUB1, WDR59, NCKAP1L,
SESN2, PTK6, GPR155, OGT, MIOS, ATP6V1D, OTUD7B, SEH1L, CLEC16A

GO term: positive regulation of TOR signaling
Any process that activates or increases the frequency, rate or extent of TOR signaling.
Identifier: GO:0032008
Synonyms: positive regulation of target of rapamycin signaling pathway; positive regulation of target of rapamycin signalling pathway; positive regulation of TOR signaling pathway; positive regulation of TOR signalling pathway; up regulation of TOR signaling pathway; up-regulation of TOR signaling pathway
Parent terms: is a regulation of TOR signaling; is a positive regulation of intracellular signal transduction
Regulates: positively regulates TOR signaling
Child terms with annotated genes: positive regulation of TORC1 signaling (39); positive regulation of TORC2 signaling (3)
